# MP_DECREASED_MACROPHAGE_CELL_NUMBER

Organism: Mus musculus
Source: MSigDB 2026.2.Mm, Mammalian Phenotype Ontology

fewer than the normal numbers of macrophages

Members (117):
Ano5, C3ar1, Ccbe1, Mfap2, Pcdh7, C5ar1, Irf8, Mc4r, Gmds, Il13, Cemip, Ifngr1, Plekho2, Dmp1, Sparc, Adgre1, Shcbp1, Sqstm1, Itgb2, Tnfsf11, Snx10, Myd88, C3, Kmt2e, Camk4,
Ankrd11, Trem2, Col10a1, Ccr7, Pth, Npy2r, Ibsp, Msx2, Suco, Farp2, Spp1, Il1rl2, Bhlhe41, Spi1, Rarres2, Mfng, Ccr2, Gpr68, Thra, Ccdc92, Ptn, Bcl3, Ager, Ly6a, Rgs10,
Csf1, Hivep3, Lgals3, Gpr55, Cd47, Riox2, Ccl2, Cxcl14, Itgb3, Flt3l, Mdk, Gt(ROSA)26Sor, Maea, Fgfr3, Tnfrsf11a, Sostdc1, Gab2, Spink14, Hcst, Mir338, Birc3, Apc, Ccr4, Plcg2, Ifnb1,
Ecsit, Pthlh, Rnase2a, Epsti1, Ms4a7, Cyp27b1, Csf1r, Kl, Zc3h12c, Slc48a1, Thbs4, Nfkb1, Nr3c1, Hmox1, Selenow, Gjd4, Itgam, Mitf, Tmem268, Trib1, Arhgap15, Arpc1b, Nos2, Fam3d, Mmp2,
Nlrp1a, Tmem64, Lyst, Prkdc, Esrra, 1700016L21Rik, Pmepa1, Lancl2, Fos, Msi2, Ctsl, Cebpb, Npffr2, Pik3cg, Lrp5, Rassf2, Rad50

Exact source: MP:0003884
